Organism: Schizosaccharomyces pombe
Source: PomBase single-locus phenotype annotations

Genes whose perturbation gives this phenotype (6):
- rep2 (transcriptional activator MBF subunit Rep2): rep2delta (deletion, transcript expression level) PMID:14648198
- snR107: snR107-ASE2mut (nucleotide_mutation, Not assayed or wild type, quantitative PCR) PMID:40185772; snR107-kloopmut (nucleotide_mutation, Not assayed or wild type, transcript expression level) PMID:40185772; snR107delta (deletion, quantitative PCR) PMID:40185772
- mamRNA: mamRNA-3'SSmut (nucleotide_mutation, Overexpression, quantitative PCR) PMID:40185772; mamRNA-5'+3'SSmut (nucleotide_mutation, Overexpression, quantitative PCR) PMID:40185772
- rep1 (MBF transcription factor activator Rep1): rep1+ (wild_type, Overexpression, transcript expression level) PMID:14648198
- cdc10 (DNA-binding transcription factor, MBF transcription factor complex subunit Cdc10): cdc10+ (wild_type, Overexpression, transcript expression level) PMID:14648198
- res1 (MBF transcription factor complex subunit Res1): res1+ (wild_type, Overexpression, transcript expression level) PMID:14648198

Further genes annotated to more specific terms (3):
rsv1 cuf2 mei4

Phenotype: increased RNA level during meiotic cell cycle
A cell phenotype in which the amount of RNA measured in a cell is greater than normal during the meiotic cell cycle. Total RNA or a specific RNA may be affected.
Identifier: FYPO:0005120
Synonyms: increased transcript level during meiotic cell cycle
Parent terms: is a increased RNA level
Child terms with annotated genes: increased level of middle meiotic gene mRNA during late meiosis (1); increased level of early meiotic gene mRNA during late meiosis (1); increased level of nitrogen starvation gene mRNA during meiotic cell cycle (1); increased level of carbohydrate metabolism gene mRNA during meiotic cell cycle (1)
